Organism: Sus scrofa
Source: Gene Ontology annotations
Aspect: molecular function
Evidence codes: IBA biological aspect of ancestor; IEA electronic annotation

Genes annotated directly (1):
- SLC13A1 (solute carrier family 13 member 1): enables, IBA; IEA

GO term: sodium:sulfate symporter activity
Enables the transfer of a solute or solutes from one side of a membrane to the other according to the reaction: sulfate(out) + Na+(out) = sulfate(in) + Na+(in).
Identifier: GO:0015382
Synonyms: sodium:sulphate symporter activity
Parent terms: is a secondary active sulfate transmembrane transporter activity; is a solute:sodium symporter activity
